BIOCARTA_PML_PATHWAY
Mus musculus, MSigDB 2026.2.Mm, BioCarta pathways

Regulation of transcriptional activity by PML. The PML nuclear bodies are ring-shaped nuclear substructures associated with the regulation of transcription, transformation, cell growth, and apoptosis and are characterized by the presence of the protein PML. The activities of PML as a tumor suppressor and apoptosis inducing factor are exerted through the numerous proteins it interacts with in the PML-nuclear bodies including the tumor suppressor p53. DNA damage induced activation of p53-dependent apoptosis requires PML. PML acts as a coactivator for p53 and increases acetylation of p53 by the transcriptional coactivator CBP. This acetylation of p53 is reversed by the deacetylase SirT1, the human homolog of the yeast gene Sir2, and this deacetylation opposes the transcriptional activation of p53. The tumor suppressor Rb also interacts with the PML nuclear body, increasing transcriptional repression of genes involved in cell cycle progression, suggesting that PML may affect cellular transformation through more than one mechanism. PML interacts directly with Ubc9, which modifies PML through the attachment of the ubiquitin-like peptide Sumo-1. Sumo-1 modification of PML is not necessary for the nuclear bodies to form, but may affect the recruitment of proteins that interact with PML. PML is involved in non-p53 mediated apoptotic pathways, such as DAXX-mediated apoptosis induced by Fas and TNF and regulates the transcriptional repressor activity of Daxx. The sequestration of Daxx by the PML nuclear bodies relieves the repression of other transcription factors like Pax3 by Daxx. Tumor suppression by PML may in general involve the formation of specific regulatory transcription complexes, including those with DAXX, p53 and CBP. Factors that affect the assembly of PML into the PML nuclear bodies affect the proliferation and transformation of cells. Viral early proteins can interact with PML to disrupt the nuclear bodies, allowing increased proliferation of cells and reduced apoptosis, good conditions for DNA virus infection. Another factor that disrupts the formation of PML nuclear bodies is a translocation between the PML and RAR-alpha genes found in acute promyelocytic leukemia (APL) patients. Binding of retinoic acid to the RAR-alpha steroid hormone receptor activates transcription of retinoic-acid responsive genes. The translocation found in APL patients creates two chimeric proteins, RARalpha-PML and PML-RARalpha. Retinoic acid given to APL patients causes the reappearance of nuclear bodies, and the reversal of cellular transformation, effecting a cure for these patients.

Members (18):
Crebbp, Daxx, Fas, Fasl, Hras, Pax3, Pml, Rara, Rb1, Sae1, Sirt1, Sp100, Sumo1, Tnf, Tnfrsf1a, Tnfrsf1b, Trp53, Uba2
